# WHSC1_K562_hg19_1 (part 1 of 2)

Organism: Homo sapiens
Source: Harmonizome dataset ENCODE Transcription Factor Binding Site Profiles
Set type: transcription factor binding site profile
Association: gene-transcription factor binding site profile associations by binding of transcription factor near transcription start site of gene in cell line
Measurement: transcription factor DNA-binding by ChIP-seq

Genes (5538):
AAAS, AARS1, AARSD1, AASDH, AASDHPPT, AATF, ABCA11P, ABCA15P, ABCA17P, ABCA3, ABCA5, ABCA8, ABCA9, ABCB10, ABCB7, ABCC1, ABCC13, ABCC5, ABCD3, ABCG2, ABCG5, ABCG8, ABHD10, ABHD11, ABHD12,
ABHD17A, ABHD17B, ABHD18, ABHD2, ABHD5, ABI1, ABL2, ABT1, ABTB2, ACAA2, ACACA, ACAD11, ACADM, ACAP2, ACAT1, ACBD5, ACBD6, ACCS, ACER2, ACKR5, ACLY, ACO1, ACO2, ACOT11, ACOT13,
ACOT7, ACOT8, ACOT9, ACOX1, ACOX3, ACP5, ACSF2, ACSF3, ACSL3, ACSL4, ACSM3, ACTC1, ACTG2, ACTL6A, ACTN1, ACTR10, ACTR3, ACTR3B, ACTR8, ACVR1C, ACVR2B, ACYP2, ADAM15, ADAM9, ADAMTS13,
ADAMTS6, ADAR, ADCY7, ADGRB3, ADGRD1, ADGRE5, ADGRF2P, ADGRF3, ADGRG5, ADHFE1, ADIPOR1, ADM, ADNP, ADO, ADORA1, ADPRHL1, ADRA2C, ADSL, AFDN, AFDN-DT, AFG1L, AFG2A, AFG3L1P, AFMID, AGA,
AGAP7P, AGBL2, AGBL3, AGGF1, AGK, AGL, AGO3, AGO4, AGTPBP1, AHCTF1, AHCY, AHSP, AIDA, AIRIM, AK2, AK3, AK9, AKAP11, AKAP8, AKAP8L, AKAP9, AKIP1, AKIRIN2, AKR1E2, AKR7A2P1,
AKT1S1, AKTIP, ALAD, ALAS1, ALAS2, ALDH18A1, ALDH1L2, ALDH2, ALDH5A1, ALDH6A1, ALDH9A1, ALDOA, ALG1, ALG12, ALG5, ALG6, ALKBH2, ALKBH6, ALKBH8, ALMS1, ALS2, AMBP, AMDHD2, AMMECR1L, AMOTL1,
AMZ2, AMZ2P1, ANAPC1, ANAPC13, ANAPC16, ANAPC5, ANG, ANGEL2, ANGPT1, ANGPTL4, ANGPTL7, ANGPTL8, ANKAR, ANKH, ANKHD1, ANKHD1-EIF4EBP3, ANKIB1, ANKLE2, ANKMY2, ANKRA2, ANKRD11, ANKRD12, ANKRD13C, ANKRD13C-DT, ANKRD18DP,
ANKRD2, ANKRD27, ANKRD31, ANKRD33, ANKRD34A, ANKRD37, ANKRD40CL, ANKRD42, ANKRD45, ANKRD46, ANKRD49, ANKRD50, ANKRD54, ANKRD55, ANKRD62P1-PARP4P3, ANKS1A, ANKS3, ANKS4B, ANLN, ANO10, ANP32A, ANP32E, ANTXR2, ANXA1, ANXA6,
AOC2, AOPEP, AP1AR, AP1G1, AP2B1, AP3B2, AP4E1, AP5S1, APAF1, APBA2, APBA3, APC, APEX1, APH1A, API5, APLF, APLP1, APLP2, APMAP, APOBEC3C, APOBR, APOC1, APOC2, APOC4, APOC4-APOC2,
APOL6, APOO, APPBP2, APPL1, APRT, AQP6, AQR, ARCN1, AREL1, ARF4, ARF6, ARFGEF2, ARFIP1, ARFRP1, ARG2, ARHGAP1, ARHGAP12, ARHGAP19, ARHGAP19-SLIT1, ARHGAP27, ARHGAP27P1, ARHGAP5, ARHGAP5-AS1, ARHGEF1, ARHGEF11,
ARID2, ARID4B, ARID5A, ARID5B, ARIH1, ARK2N, ARL11, ARL14EP, ARL2BP, ARL6IP5, ARL6IP6, ARMC1, ARMC10, ARMC2, ARMC8, ARMCX3, ARMCX5, ARMCX5-GPRASP2, ARMH1, ARMH3, ARNT, ARPC1A, ARPC1B, ARPC5, ARPC5L,
ARPP19, ARRDC2, ARSA, ARSB, ARV1, ASAH1, ASAH2B, ASAP2, ASB1, ASB16, ASB16-AS1, ASB7, ASCC1, ASCC3, ASF1A, ASF1B, ASH1L, ASMT, ASNS, ASNSD1, ASPSCR1, ASTE1, ATAD1, ATAD2, ATAD2B,
ATAD5, ATE1, ATF3, ATF7, ATG10, ATG13, ATG2B, ATG3, ATG4B, ATG5, ATG7, ATIC, ATL1, ATM, ATOSA, ATP10D, ATP11B, ATP13A1, ATP1B3, ATP23, ATP2A3, ATP2C1, ATP2C2, ATP5F1A, ATP5F1D,
ATP5MC1, ATP5MC2, ATP5MF, ATP5MF-PTCD1, ATP5MG, ATP5MJ, ATP5PD, ATP6AP2, ATP6V0A1, ATP6V0C, ATP6V1C1, ATP6V1E2, ATP8A1, ATP8B3, ATPAF2, ATR, ATRN, ATXN1, ATXN2, ATXN2L, ATXN7L3, ATXN7L3B, AUNIP, AURKAIP1, AURKAP1,
AURKB, AVEN, AVP, AVPR1B, AXDND1, AZI2, AZIN1, B3GALNT2, B3GALT5-AS1, B3GALT6, B3GAT3, B3GNT2, B3GNT5, B3GNT8, B4GALNT1, B4GALT1, B9D2, BABAM1, BACE1-AS, BACH1, BAGE, BAGE2, BAGE3, BAGE4, BAGE5,
BAHCC1, BAIAP2, BAIAP2L1, BAMBI, BANF1, BAP1, BATF, BATF3, BAX, BAZ1A, BAZ2A, BBC3, BBIP1, BBOF1, BBS10, BBS12, BBS2, BBS4, BBS5, BBS7, BBS9, BCAP29, BCAS3, BCAT1, BCDIN3D,
BCKDHB, BCKDK, BCL10, BCL2A1, BCL2L11, BCL3, BCL7B, BCL7C, BCORL1, BDH2, BDNF-AS, BEND3, BEND6, BET1, BEX4, BFAR, BFSP1, BICD1, BICDL1, BICDL3P, BICRA, BID, BIRC2, BIRC6, BIRC7,
BIVM, BLM, BLOC1S1, BLOC1S1-RDH5, BLOC1S2, BLOC1S5, BLOC1S5-TXNDC5, BLOC1S6, BLTP3B, BLVRB, BLZF1, BMP8B, BMPR1A, BMPR2, BMS1, BMS1P4, BNIPL, BOLA3, BOLA3-DT, BORCS5, BORCS6, BORCS7, BORCS7-ASMT, BPGM, BPNT1,
BRCA2, BRD1, BRD10, BRD4, BRF2, BRICD5, BRIP1, BRK1, BRME1, BRMS1L, BROX, BRPF3, BRSK2, BRWD1-AS1, BSG, BST2, BTBD10, BTBD8, BTBD9, BTD, BTF3, BTF3L4, BTG1, BTG2, BTG3,
BTK, BTN2A2, BTN3A1, BTN3A2, BTN3A3, BUD13, BUD31, BZW1, BZW2, C10orf88, C10orf95, C11ORF48, C11orf52, C11orf58, C11orf65, C11orf71, C12orf57, C15orf40, C15orf61, C16orf46, C16orf89, C17orf58, C18ORF21, C18orf32, C18orf54,
C19orf25, C19orf44, C19orf73, C19orf81, C1GALT1, C1GALT1C1, C1orf122, C1orf159, C1orf210, C1orf52, C1orf53, C1orf56, C1orf74, C1QC, C1RL, C20orf141, C20orf204, C21orf91, C22orf15, C2CD3, C2CD5, C2orf15, C2orf42, C2orf69, C2orf76,
C3, C3orf38, C3orf80, C4orf33, C4orf36, C4orf46, C5AR2, C5orf24, C6orf120, C6orf89, C8orf74, C9orf40, C9orf85, CA13, CA8, CAB39L, CABIN1, CACNB1, CACUL1, CACYBP, CAGE1, CALB1, CALCOCO2, CALM1, CALM2,
CALM3, CALML4, CALR3, CAMK1D, CAMKMT, CAMSAP2, CAMTA1, CAMTA2, CAPG, CAPN10, CAPN2, CAPN7, CAPN9, CAPNS1, CAPRIN1, CAPRIN2, CARM1, CARNMT1, CASD1, CASKIN1, CASP8, CASP9, CATIP, CATSPERD, CATSPERG,
CAVIN1, CAVIN2, CBFA2T2, CBL, CBLB, CBLIF, CBR4, CBS, CBX1, CBX3, CBX5, CBY3, CC2D1A, CCAR1, CCAR2, CCDC102A, CCDC102B, CCDC117, CCDC121, CCDC126, CCDC134, CCDC137, CCDC138, CCDC146, CCDC15,
CCDC150, CCDC159, CCDC163, CCDC17, CCDC171, CCDC18, CCDC180, CCDC191, CCDC196, CCDC22, CCDC25, CCDC28A, CCDC32, CCDC43, CCDC47, CCDC50, CCDC59, CCDC61, CCDC66, CCDC7, CCDC71L, CCDC83, CCDC88C, CCDC90B, CCL24,
CCL25, CCL26, CCL5, CCN1, CCNA2, CCNC, CCNE1, CCNE2, CCNF, CCNG1, CCNG2, CCNJ, CCNK, CCNL1, CCNT1, CCNYL1, CCP110, CCR10, CCR4, CCRL2, CCSER2, CCT2, CCT3, CCT4, CCT6A,
CCT6A2P, CCT8L2, CD160, CD2BP2, CD300C, CD320, CD37, CD3D, CD40, CD44, CD5, CD59, CD69, CD72, CD79A, CD79B, CD82, CDADC1, CDC14B, CDC20B, CDC25A, CDC25C, CDC27, CDC40, CDC42BPA,
CDC42EP1, CDC42SE1, CDC42SE2, CDC50A, CDC5L, CDC73, CDCA2, CDCA3, CDCA5, CDH1, CDHR1, CDHR2, CDIN1, CDIPT, CDK12, CDK13, CDK17, CDK19, CDK3, CDK5R1, CDK5RAP3, CDK7, CDKAL1, CDKL1, CDKL4,
CDKN3, CDPF1, CDS1, CDS2, CDV3, CEACAM16, CEBPB, CELA1, CEMIP2, CEMP1, CENPBD1P, CENPE, CENPF, CENPI, CENPK, CENPL, CENPN, CENPO, CENPP, CENPQ, CENPS, CENPS-CORT, CENPT, CENPU, CENPW,
CEP120, CEP128, CEP152, CEP164, CEP19, CEP192, CEP290, CEP295, CEP350, CEP43, CEP44, CEP55, CEP57L1, CEP63, CEP68, CEP76, CEP83, CEP85L, CEP89, CEP97, CERCAM, CERK, CERS2, CERS5, CERT1,
CES4A, CETN3, CETN4P, CETP, CFAP141, CFAP221, CFAP251, CFAP263, CFAP299, CFAP36, CFAP43, CFAP57, CFAP61, CFDP1, CFL1P1, CFL2, CFLAR-AS1, CGGBP1, CGRRF1, CHAF1B, CHAMP1, CHCHD2, CHCHD6, CHD1, CHD1L,
CHD6, CHD8, CHEK1, CHEK2P2, CHFR, CHIC2, CHID1, CHML, CHMP1A, CHMP1B, CHMP3, CHMP4C, CHORDC1, CHP1, CHPT1, CHRD, CHRM4, CHRNA5, CHST14, CHST3, CIAO1, CIAO2A, CIAPIN1, CIBAR1, CIBAR1-DT,
CIC, CIDEC, CIDECP1, CIMAP3, CISD2, CITED1, CITED4, CKAP2, CKAP5, CKLF, CKLF-CMTM1, CLASP1, CLASP2, CLBA1, CLCC1, CLDN10, CLDN15, CLDN20, CLDN23, CLDN6, CLEC11A, CLEC16A, CLGN, CLIC4, CLIP1,
CLIP2, CLK1, CLMB, CLN3, CLN5, CLN8, CLNS1A, CLP1, CLPB, CLPP, CLPTM1, CLSPN, CLSTN1, CLTC, CLU, CLUL1, CLYBL, CMAS, CMC1, CMC2, CMPK2, CMSS1, CMTM4, CMTM6, CMTM7,
CMTR2, CNBP, CNDP2, CNEP1R1, CNIH1, CNNM2, CNNM4, CNOT1, CNOT10, CNOT2, CNOT6, CNOT6L, CNOT7, CNP, CNPPD1, CNPY4, CNR2, CNTFR, CNTN2, CNTNAP2, CNTROB, COA1, COA7, COG2, COG3,
COG6, COIL, COL6A4P1, COL6A5, COLGALT1, COMMD1, COMMD10, COMMD2, COMMD4, COMMD8, COP1, COPB1, COPG1, COPS2, COPS3, COPS4, COPS5, COPS7A, COQ10B, COQ6, COQ9, CORIN, CORO1A, CORO1B, CORO7,
CORO7-PAM16, COX11, COX15, COX16, COX18, COX5A, COX6A1, COX6B1, COX7A2, COX7C, COX8A, COXFA4, CP, CPAP, CPD, CPEB1, CPEB3, CPNE1, CPNE3, CPPED1, CPQ, CPSF2, CPVL, CPXM1, CR1,
CRBN, CREB1, CREB3L3, CREBBP, CREBRF, CREBZF, CRELD1, CRELD2, CREM, CRIPT, CRISP2, CRK, CRLF3, CRNDE, CRPPA, CRTAP, CRTC1, CRTC3, CRY2, CRYAB, CRYBB2P1, CRYM, CSAD, CSAG1, CSDC2,
CSDE1, CSE1L, CSF1R, CSNK1E, CSNK1G1, CSNK1G2, CSNK1G3, CSPP1, CST3, CST8, CSTF2, CSTF2T, CSTF3, CSTPP1, CT55, CTBS, CTDSP1, CTDSPL, CTDSPL2, CTH, CTHRC1, CTNNA1, CTNNBIP1, CTNNBL1, CTPS2,
CTRL, CTSC, CTSD, CTSL, CTSV, CTTN, CTTNBP2NL, CUEDC2, CUL2, CUL4A, CUTC, CWC25, CXCL1, CXorf38, CXorf58, CXXC1, CXXC1P1, CYB561, CYB5B, CYB5R1, CYB5R4, CYCS, CYLD, CYP20A1, CYP26A1,
CYP46A1, CYP4V2, CYP51A1, CYRIB, CYSRT1, CYTH1, CYTH3, CZIB, DAB2, DACT3, DAG1, DAGLB, DANCR, DAP, DAP3, DAPK3, DAPP1, DARS2, DAZAP2, DBF4, DBF4B, DBI, DBT, DCAF12, DCAF13,
DCAF15, DCAF16, DCAF4L1, DCAF7, DCAF8, DCAKD, DCBLD1, DCBLD2, DCD, DCDC1, DCLRE1A, DCLRE1C, DCP1A, DCPH1, DCTD, DCTN2, DCTPP1, DCUN1D1, DCUN1D5, DDA1, DDHD1, DDI2, DDIAS, DDR2, DDRGK1,
DDX10, DDX11, DDX18, DDX19A, DDX19B, DDX20, DDX23, DDX27, DDX28, DDX42, DDX51, DDX54, DDX6, DDX60L, DEDD2, DEFB132, DEGS1, DEK, DELE1, DENND2B, DENND2C, DENND2D, DENND5B, DENND6B, DENR,
DEPDC1, DEPDC1B, DEPDC5, DEPDC7, DEPP1, DEPTOR, DERL1, DESI1, DET1, DEXI, DGAT2L6, DGKD, DGKE, DHCR24, DHDDS, DHDH, DHFR, DHFR2, DHPS, DHRS1, DHRS11, DHRS4, DHRS4-AS1, DHRS7, DHRS7B,
DHRSX, DHTKD1, DHX38, DHX40, DHX57, DHX8, DHX9, DIABLO, DIAPH1, DICER1, DICER1-AS1, DIPK2A, DIS3, DIS3L, DIS3L2, DIXDC1, DKFZP434J0226, DKKL1, DLAT, DLEC1, DLEU2, DLEU7, DLG1, DLG2, DLK2,
DLL3, DLST, DLX3, DLX4, DMAC2, DMWD, DMXL2, DNAAF10, DNAAF19, DNAAF2, DNAAF3, DNAAF5, DNAAF8, DNAAF9, DNAH14, DNAH8, DNAI1, DNAI4, DNAI7, DNAJA2, DNAJB1, DNAJB11, DNAJB13, DNAJB14, DNAJC1,
DNAJC10, DNAJC14, DNAJC19, DNAJC2, DNAJC21, DNAJC24, DNAJC28, DNAJC5, DNAJC6, DNAL1, DNASE1, DNASE1L1, DNASE1L2, DNASE2, DND1, DNM1L, DNM2, DNMBP, DNMT1, DNPH1, DNTTIP1, DNTTIP2, DOCK11, DOCK4, DOCK7,
DONSON, DOP1B, DORIP1, DOT1L, DPCD, DPH3, DPH5, DPM1, DPM3, DPP3, DPP9, DPY19L3, DPY19L4, DPY30, DPYSL5, DR1, DRAM1, DRC5, DRC8, DSC2, DSCC1, DSCR4, DSCR8, DSCR9, DSE,
DSG2, DTD2, DTL, DTWD1, DTWD2, DTX4, DUOX2, DUOXA2, DUS2, DUSP10, DUSP11, DUSP12, DUSP14, DUSP15, DUSP18, DUSP21, DUSP23, DVL3, DYM, DYNC1I2, DYNC1LI1, DYNC2I2, DYNC2LI1, DYNLL1, DYNLRB2,
DYNLT2, DYRK1B, DZIP1, E2F5, E2F6, E4F1, EAF1, EAF2, EARS2, EBAG9, EBF1, EBF4, EBLN2, EBNA1BP2, EBPL, ECH1, ECHDC1, ECHDC3, ECI1, ECI2, ECM1, ECPAS, ECSCR, ECSIT, EDC4,
EDEM1, EDEM2, EDF1, EDN2, EDRF1, EEA1, EEF1A1, EEF1A2, EEF1AKMT2, EEF1B2, EEF2K, EEPD1, EFCAB11, EFCAB13, EFCAB7, EFHB, EFL1, EFNA1, EFNA3, EFNB2, EFR3A, EFTUD2, EGF, EGR3, EHBP1L1,
EHD2, EHF, EHHADH, EI24, EID1, EID2, EID2B, EIF1, EIF1AD, EIF1B, EIF2A, EIF2AK1, EIF2AK2, EIF2B3, EIF2B5, EIF2S2, EIF2S3, EIF3A, EIF3H, EIF3L, EIF3M, EIF4A1, EIF4A3, EIF4E, EIF4E2,
EIF4EBP2, EIF4G3, EIF5, EIPR1, ELAC1, ELANE, ELAVL3, ELF1, ELF5, ELK4, ELL, ELMOD2, ELOA, ELOB, ELOC, ELOF1, ELOVL3, ELOVL7, ELP3, ELP4, ELP6, EMC10, EMC2, EMC3, EMC4,
EMC7, EMC9, EME1, EMID1, EML6, EMP2, EMP3, EMSY, ENC1, ENDOD1, ENGASE, ENHO, ENKUR, ENOSF1, ENTPD3, ENTPD3-AS1, ENTPD5, ENTPD7, ENTR1, EOGT, EOLA1, EOLA2, EPB41L4A, EPB41L5, EPC1,
EPC2, EPHA10, EPHB4, EPM2A, EPN1, EPOP, EPRS1, EPS15, ERAL1, ERBIN, ERC1, ERCC1, ERCC3, ERCC4, ERCC5, ERCC6L2, ERCC6L2-AS1, ERCC8, EREG, ERLIN1, ERMAP, ERMARD, ERMN, ERMP1, ERO1A,
ERO1B, ERP44, ERRFI1, ERV3-1, ERVFRD-1, ERVK13-1, ESAM, ESCO1, ESD, ESF1, ESPNP, ESR2, ESRRB, ETAA1, ETFA, ETFDH, ETFRF1, ETHE1, ETNK1, ETNPPL, ETV1, ETV5, EVA1C, EVL, EWSR1,
EXD1, EXD3, EXO1, EXO5, EXOC1, EXOC2, EXOC6B, EXOG, EXOSC6, EXPH5, EXT1, EXT2, EXTL2, EXTL3, EZR, F11R, F2R, F2RL1, FAABTP, FAAP20, FAAP24, FABP5P3, FAF1, FAF2, FAHD1,
FAHD2A, FAIM, FAM114A1, FAM114A2, FAM120A, FAM120B, FAM131A, FAM131B, FAM133B, FAM135A, FAM156A, FAM161A, FAM161B, FAM162A, FAM167B, FAM168A, FAM171A1, FAM174A, FAM184B, FAM185A, FAM187B, FAM219A, FAM227B, FAM229B, FAM234B,
FAM24B, FAM24B-CUZD1, FAM3A, FAM3C, FAM43A, FAM50A, FAM8A1, FAN1, FANCA, FANCB, FANCC, FANCD2, FANCF, FANCG, FANCL, FANCM, FANK1, FAR1, FARP2, FARS2, FASTKD2, FASTKD5, FATE1, FBF1, FBLN7,
FBXL13, FBXL14, FBXL17, FBXL18, FBXL20, FBXL22, FBXL4, FBXL6, FBXL9P, FBXO11, FBXO17, FBXO22, FBXO22-AS1, FBXO27, FBXO28, FBXO30, FBXO31, FBXO32, FBXO33, FBXO42, FBXO45, FBXO48, FBXO8, FBXO9, FBXW11, FBXW2,
FBXW4, FCF1, FCGR2A, FCHO2, FCHSD2, FCRLB, FDFT1, FDX1, FDX2, FEM1A, FER, FFAR1, FFAR2, FGF11, FGF13, FGF18, FGF2, FGF22, FGF5, FGFBP3, FGFR1, FGFR4, FGGY, FHIP2B, FIG4,
FILIP1L, FIRRM, FITM2, FJX1, FKBP10, FKBP3, FKBP7, FKBP8, FKBP9, FKRP, FKSG29, FKTN, FLAD1, FLCN, FLJ23867, FLJ36000, FLJ37035, FLJ45513, FLNB, FLT3LG, FLVCR1, FLVCR1-DT, FLYWCH1, FLYWCH2, FMNL3,
FNBP1L, FNBP4, FNDC11, FNDC3A, FNDC3B, FNDC4, FNDC8, FNIP1, FNTA, FNTB, FOS, FOXA1, FOXD1, FOXG1, FOXJ3, FOXK1, FOXM1, FOXRED1, FOXRED2, FPR3, FREM3, FRG1, FRG1BP, FRS2, FSD2,
FTL, FTO, FUBP1, FUCA1, FUCA2, FUNDC1, FUNDC2, FUT4, FUT8, FUZ, FYB1, FYN, FYTTD1, FZD1, FZD2, FZD3, FZD4, FZD7, FZD8, G2E3, G3BP2, GAB2, GABARAPL2, GABRA3, GADD45B,
GAL, GAL3ST4, GALC, GALK2, GALNS, GALNT1, GALNT11, GALNT4, GAN, GANC, GAPVD1, GAR1, GAREM1, GARIN5A, GAS2L1, GATA6, GATAD2B, GATC, GBA1, GBE1, GBF1, GCAT, GCC2, GCDH, GCFC2,
GCH1, GCHFR, GCK, GCKR, GCLC, GCLM, GCNT2, GCOM1, GCSH, GDAP1, GDAP2, GDE1, GDF15, GDF2, GDPD1, GEMIN2, GEMIN5, GET1, GET4, GFM1, GFM2, GFOD1, GFOD2, GFRA3, GGA1,
GGA3, GGCT, GGH, GGNBP2, GGPS1, GHDC, GID4, GIGYF2, GIMAP7, GINM1, GINS3, GINS4, GIP, GIPC1, GIPR, GJB1, GK, GLCCI1, GLG1, GLI1, GLMN, GLO1, GLP1R, GLS, GLTP,
GLTPD2, GLUD1, GMDS, GMFB, GMNN, GMPS, GNG13, GNG5, GNG8, GNL3, GNPDA1, GNPDA2, GNPNAT1, GNRH1, GNRH2, GNRHR2, GOLGA1, GOLGA5, GOLGA7, GOLGA8A, GOLGB1, GOLPH3L, GOLT1B, GON4L, GON7,
GOPC, GORAB, GOSR1, GOSR2, GOT1, GOT1L1, GOT2, GP6, GPALPP1, GPAT3, GPATCH11, GPATCH2L, GPATCH3, GPATCH8, GPC2, GPC5, GPCPD1, GPD1, GPD1L, GPHN, GPI, GPN1, GPN2, GPR107, GPR108,
GPR155, GPR162, GPR63, GPR85, GPRC5A, GPRC5B, GPX2, GPX4, GPX5, GPX7, GRAMD1A, GRAMD2A, GRAMD4, GRB2, GRIK1-AS1, GRIK1-AS2, GRM8, GRPEL1, GRSF1, GSDMD, GSDME, GSK3B, GSR, GSTA4, GSTCD,
GSTO1, GSTT1, GSTZ1, GTF2A2, GTF2E1, GTF2F2, GTF2H5, GTF2I, GTF3C2, GTF3C6, GTPBP10, GTPBP8, GTSE1, GTSE1-DT, GUCA1B, GUF1, GULP1, GUSB, GXYLT1, GXYLT2, GYG1, GYPA, GZMM, H1-0, H1-3,
H1-4, H2AC12, H2AC13, H2AC15, H2AC16, H2AC20, H2AC21, H2AC4, H2AZ1, H2AZ2, H2BC12, H2BC13, H2BC15, H2BC21, H2BC5, H3-4, H3C10, H3C12, H3C2, H4C1, H4C11, H4C12, H4C2, H4C3, H4C8,
H4C9, HACD1, HACD2, HACE1, HACL1, HACL2, HAGH, HAND1, HAND2, HAND2-AS1, HARBI1, HASPIN, HAT1, HAUS1, HAUS4, HAUS5, HAUS6, HAUS7, HAX1, HBBP1, HBE1, HBG2, HBP1, HCFC2, HCG11,
HCG18, HCLS1, HCN3, HCST, HDAC1, HDAC10, HDAC2, HDAC8, HDGFL2, HDGFL3, HDHD2, HDHD5-AS1, HDIP1, HEATR1, HEATR3, HEATR5B, HEATR6, HECA, HELQ, HELZ, HELZ2, HEMK2, HEPH, HERC1, HERC4,
HERC6, HERPUD2, HES1, HES3, HES7, HEXB, HEXIM1, HEXIM2, HEY1, HEY2, HFM1, HHEX, HHIPL1, HIBADH, HIBCH, HIF1A, HIF1A-AS2, HIGD1A, HIGD1C, HIGD2A, HIGD2B, HIKESHI, HINT1, HIPK3, HIVEP1,
HIVEP2, HJV, HLA-E, HLCS, HLTF, HM13, HMCES, HMGB1, HMGB2, HMGCR, HMGXB3, HMGXB4, HMX3, HNMT, HNRNPA1, HNRNPA1L2, HNRNPA1P10, HNRNPA2B1, HNRNPC, HNRNPL, HNRNPUL1, HOMER1, HOMEZ, HOXB6, HOXB8,
HOXD12, HPD, HPGD, HPRT1, HPS1, HPS3, HPS6, HR, HROB, HS3ST3B1, HSBP1, HSD11B1L, HSD17B11, HSD17B14, HSF2, HSF2BP, HSP90B3P, HSPA13, HSPA4, HSPA4L, HSPA5, HSPA6, HSPA8, HSPB1, HSPB2,
HSPB2-C11orf52, HSPB6, HSPBAP1, HSPBP1, HTR1D, HTR5A, HTT, HTT-AS, HUNK, HUS1B, HVCN1, HYAL2, HYCC1, HYCC2, HYMAI, HYOU1, HYPK, IARS1, IARS2, IBA57, IBTK, ICA1, ICAM1, ICAM5, ICE1,
ID2, ID3, IDH3B, IDI1, IDS, IER3, IFI35, IFITM5, IFNGR1, IFRD1, IFT122, IFT140, IFT20, IFT46, IFT57, IFT70A, IFT70B, IFT80, IFT88, IGBP1, IGF2, IGF2BP2-AS1, IGFBP4, IGHMBP2, IGSF8,
IKBIP, IKBKG, IL10, IL10RB, IL13RA1, IL17D, IL17RA, IL17RC, IL17RE, IL18RAP, IL19, IL1RN, IL27, IL27RA, IL2RA, IL2RG, IL32, IL36B, IL5RA, IL6R, IL6ST, ILF3, ILKAP, IMMP1L, IMMT,
IMP3, IMP4, IMPA2, IMPACT, INCENP, INE2, ING1, ING4, ING5, INIP, INKA2, INO80B, INO80B-WBP1, INPP5B, INPP5F, INPP5K, INPPL1, INSIG2, INSM2, INSYN2B, INTS10, INTS12, INTS14, INTS15, INTS2,
INTS3, INTS4, INTS7, INTU, INVS, IP6K1, IPO11, IPO7, IPO8, IPPK, IQCB1, IQCN, IQUB, IRAG1, IRAK1, IRAK2, IRAK4, IRF6, IRF9, IRX5, ISCA2, ISG15, ISG20, ISG20L2, ISOC1,
ISOC2, IST1, ISX, ISYNA1, ITCH, ITFG2, ITGA3, ITGA9, ITGAM, ITGAX, ITGB3BP, ITGB8, ITM2A, ITM2B, ITPA, ITPK1-AS1, ITPKA, ITPR1, ITPR2, ITPR3, ITPRID2, ITPRIPL2, ITSN2, JAGN1, JAK2,
JARID2, JMJD6, JMJD7, JMJD7-PLA2G4B, JOSD2, JPT1, JPX, JUN, JUNB, JUND, KAT2B, KATNA1, KATNBL1, KBTBD2, KBTBD3, KBTBD4, KBTBD6, KBTBD7, KBTBD8, KCNC3, KCNC4, KCNE4, KCNG4, KCNH1, KCNH4,
KCNK1, KCNMB3, KCNN3, KCNN4, KCNQ1, KCTD13, KCTD16, KCTD18, KCTD2, KCTD20, KCTD3, KCTD4, KCTD9, KDELR1, KDELR2, KDELR3, KDM1B, KDM4A, KDM4B, KDM4C, KDM8, KDSR, KEAP1, KGD4, KHDC1,
KHDC1L, KHDRBS1, KIAA0040, KIAA0586, KIAA0753, KIAA0825, KIAA1191, KIAA1328, KIAA1586, KIAA1958, KICS2, KIF11, KIF13A, KIF18A, KIF1B, KIF20B, KIF21A, KIF23, KIF2A, KIF4A, KIFAP3, KISS1, KIT, KIZ, KLC1,
KLF13, KLF5, KLF6, KLF9, KLHDC1, KLHDC2, KLHDC7B, KLHDC8B, KLHDC9, KLHL11, KLHL12, KLHL2, KLHL20, KLHL24, KLHL26, KLHL27, KLHL28, KLHL30, KLHL32, KLHL4, KLHL42, KLHL5, KLHL7, KLHL8, KLK1,
KLK8, KLLN, KMT2A, KMT2C, KMT5A, KMT5B, KNL1, KPNA2, KPNA5, KRABD4, KRAS, KRCC1, KRIT1, KRT10, KRT10-AS1, KRT2, KRT3, KRT79, KRT80, KRTAP5-5, KSR1, KTI12, LACTB2, LAG3, LAGE3,
LAMP2, LAMTOR4, LANCL2, LAPTM4A, LARGE2, LARP1, LARP1B, LARP4, LARS1, LAT, LATS1, LBX2, LCA5, LCAT, LCLAT1, LCMT1, LDAH, LDHA, LDHD, LEAP2, LEFTY2, LEKR1, LEMD3, LENG8, LENG9,
LETM1, LGALS1, LGALS4, LGALS9, LGR4, LHB, LIAS, LIFR, LIG1, LIME1, LIN52, LIN7B, LIN7C, LIN9, LINC00111, LINC00173, LINC00200, LINC00265, LINC00311, LINC00410, LINC00470, LINC00475, LINC00520, LINC00526, LINC00596,
LINC00597, LINC01465, LINC01565, LINC01588, LINC01816, LINC02210, LINC02716, LINC02913, LINGO1, LINS1, LIPT1, LIPT2, LITAF, LLPH, LMBR1, LMBRD1, LMO4, LNP1, LNPEP, LNPK, LNX1, LNX2, LOC100128288, LOC100128361, LOC100128682,
LOC100129083, LOC100130238, LOC100130357, LOC100130872, LOC100131564, LOC100131691, LOC100132215, LOC100132356, LOC100132831, LOC100133091, LOC100133286, LOC100270746, LOC100287036, LOC100287042, LOC100288069, LOC100288842, LOC100288846, LOC100289230, LOC100289361, LOC100289511, LOC100289561, LOC100335030, LOC100379224, LOC100499484, LOC100505549,
LOC100505715, LOC100506083, LOC100506207, LOC100506368, LOC100506474, LOC100506804, LOC100506844, LOC100507156, LOC100507250, LOC100507346, LOC100507373, LOC100507377, LOC100507462, LOC100507557, LOC100533997, LOC100630923, LOC145783, LOC152225, LOC157273, LOC256880, LOC257396, LOC283693, LOC284023, LOC284080, LOC286059,
LOC286190, LOC286367, LOC339874, LOC391322, LOC399815, LOC401127, LOC440028, LOC440117, LOC440600, LOC440700, LOC441455, LOC441666, LOC493754, LOC554206, LOC642236, LOC642852, LOC643441, LOC643770, LOC644656, LOC644961, LOC646626, LOC647323, LOC648987, LOC652276, LOC727896,
LOC728175, LOC728613, LOC728752, LOC729506, LOC93622, LOH12CR2, LONP1, LONP2, LONRF1, LOXL2, LPGAT1, LPIN2, LPIN3, LRBA, LRFN1, LRG1, LRGUK, LRIF1, LRIG2, LRIT2, LRIT3, LRP1, LRP4, LRP6, LRR1,
LRRC15, LRRC17, LRRC25, LRRC27, LRRC28, LRRC37A3, LRRC40, LRRC41, LRRC58, LRRC59, LRRC8C, LRRC8C-DT, LRRC8E, LRRCC1, LRRFIP2, LRRN3, LRRN4, LSG1, LSM11, LSM14B, LSM4, LSM6, LTA4H, LTAP1, LTBP4,
LTBR, LTK, LTN1, LUZP1, LXN, LY6D, LYPD3, LYPLA1, LYPLA2, LYPLAL1, LYRM4, LYRM9, LYSMD2, LYST, LYZ, LZIC, LZTS2, M6PR, MAB21L2, MACC1, MACIR, MACROD1, MAD2L1, MAFA, MAFK,
MAGEA10, MAGEA12, MAGEC1, MAGEC2, MAGEF1, MAGEH1, MAGI3, MAGIX, MAGOHB, MAGT1, MAIP1, MAK, MAK16, MALSU1, MALT1, MAMDC4, MAML1, MAML3, MAN1A2, MANBA, MANBAL, MANEA, MAP1B, MAP1LC3A, MAP1LC3B,
MAP1LC3B2, MAP2K1, MAP3K3, MAP4K4, MAP4K5, MAP7, MAPK12, MAPK15, MAPK6, MAPKAP1, MAPKAPK2, MAPKBP1, MAPRE1, MAPRE2, MAPT, MARCHF2, MARCHF3, MARCHF5, MARCHF7, MARCHF8, MARCHF9, MARS2, MARVELD1, MARVELD2, MAST2,
MATCAP2, MATR3, MAU2, MAVS, MAZ, MBD1, MBD3, MBD4, MBD5, MBLAC1, MBNL2, MBOAT7, MBTPS2, MC1R, MCAT, MCCC1, MCCC2, MCEE, MCF2L2, MCHR1, MCIDAS, MCM3, MCM3AP, MCM4, MCM8,
MCMBP, MCRS1, MCTS1, MCTS2, MCU, MCUB, MDC1, MDH1B, MDM2, MDP1, ME1, ME2, MED10, MED13, MED17, MED19, MED21, MED23, MED24, MED25, MED29, MED30, MED7, MEF2D, MEG3,
MEGF8, MELTF-AS1, MEMO1, MESD, MESTIT1, METAP1D, METTL13, METTL14, METTL15, METTL16, METTL18, METTL23, METTL25, METTL25B, METTL27, METTL6, MEX3B, MEX3D, MFAP1, MFAP3, MFF, MFHAS1, MFN1, MFSD8, MGAT2,
MGAT3, MGAT4B, MGC12916, MGST2, MIA2, MIB1, MIB2, MICAL3, MICALL1, MICOS10, MICOS10-NBL1, MICOS13, MICU1, MICU2, MIER1, MIER2, MIER3, MIF4GD, MINDY1, MINDY2, MINDY3, MINPP1, MIPOL1, MIR101-1, MIR103A1,
MIR103B1, MIR105-1, MIR105-2, MIR106B, MIR10A, MIR1182, MIR1193, MIR1205, MIR1225, MIR1238, MIR124-3, MIR1257, MIR1276, MIR128-1, MIR129-1, MIR1291, MIR1292, MIR1324, MIR133A1, MIR140, MIR144, MIR146B, MIR148A, MIR1538, MIR1539,
MIR181A2, MIR181A2HG, MIR181B2, MIR187, MIR188, MIR1915, MIR1915HG, MIR195, MIR199A1, MIR202, MIR208A, MIR21, MIR22, MIR22HG, MIR23A, MIR23AHG, MIR23B, MIR24-1, MIR24-2, MIR25, MIR26A1, MIR27A, MIR27B, MIR29A, MIR301A,
MIR3064, MIR3074, MIR30B, MIR3128, MIR3143, MIR3150A, MIR3150B, MIR3155A, MIR3155B, MIR3175, MIR3178, MIR3184, MIR3188, MIR3189, MIR3193, MIR3198-2, MIR3199-1, MIR3199-2, MIR32, MIR320A, MIR320C1, MIR328, MIR329-1, MIR329-2, MIR330,
MIR335, MIR3619, MIR3649, MIR3650, MIR3651, MIR3658, MIR3659, MIR365A, MIR3661, MIR3662, MIR3667HG, MIR3671, MIR3677, MIR3678, MIR3688-1, MIR3688-2, MIR375, MIR3909, MIR3913-1, MIR3913-2, MIR3926-1, MIR3926-2, MIR3939, MIR3975, MIR423,
MIR4273, MIR4274, MIR4278, MIR4280, MIR4304, MIR4316, MIR4441, MIR4442, MIR4449, MIR4461, MIR4484, MIR449A, MIR449B, MIR449C, MIR451A, MIR451B, MIR4521, MIR4522, MIR4523, MIR4524A, MIR4531, MIR4536-1, MIR4633, MIR4635, MIR4656,
MIR4658, MIR4659A, MIR4659B, MIR4665, MIR4666A, MIR4667, MIR4670, MIR4678, MIR4683, MIR4687, MIR4698, MIR4706, MIR4707, MIR4708, MIR4709, MIR4711, MIR4716, MIR4717, MIR4726, MIR4727, MIR4728, MIR4732, MIR4738, MIR4740, MIR4745,
MIR4748, MIR4749, MIR4754, MIR4755, MIR4757, MIR4763, MIR4777, MIR4779, MIR4797, MIR4798, MIR4802, MIR4803, MIR494, MIR497, MIR5047, MIR532, MIR548C, MIR548J, MIR548K, MIR548Z, MIR553, MIR555, MIR569, MIR570, MIR574
